dorsal raphe nucleus
Homo sapiens, Harmonizome dataset TISSUES Text-mining Tissue Protein Expression Evidence Scores

A large raphe nucleus extending from the anterior part of the pons through the mesencephalon; its neurons are serotoninergic. (BRENDA Tissue and Enzyme Source Ontology, BTO_0002434)

Set type: tissue
Association: protein-tissue associations from automated text-mining of biomedical literature
Measurement: association by text-mining

Genes (153):
HTR1A, TPH1, SLC6A4, TPH2, FOS, CRH, GAL, TH, HCRT, CRHR1, TAC1, GALR3, HTR3A, UCN2, LHB, NTS, PNOC, CRHR2, GALR2, TACR1, CRIPAK, CHAT, DDC, MAOA, NOL3,
SLC17A8, TAAR1, FEV, MCHR2, PDYN, CC2D1B, NPBWR1, POMC, CDC5L, UCN, DBH, OPRL1, CCK, HCRTR1, NPS, NPY, GAD2, WIZ, LPGAT1, GABBR1, CGA, HTR5A, OPRM1, SV2B, MCHR1,
GALR1, HTR2C, SLC17A7, CNR1, SLC17A6, DLEU2L, SLC18A2, GAD1, STK38, ESR2, CHRNA4, GCHFR, NPW, MAOB, RLN3, PVALB, RO60, EHMT2, FAAH, PNMT, APLNR, CC2D1A, MAGEC1, CALB1, FECH,
BDNF, MEA1, MARCHF7, ESR1, UCN3, NPB, NPFF, CCKBR, RGS14, OXT, TRH, OPRK1, SST, SLC6A2, QRFPR, REN, RPGRIP1, AURKAIP1, DECR1, LEPR, PGLYRP3, NMB, BCS1L, EFHD1, SLC18A3,
ACRBP, MSH4, TXNL4B, ECEL1, RGS4, CRCP, SLC6A15, OXR1, AVP, CORT, IDO1, COX5A, KCNJ9, NR3C1, RGS19, FSCN1, THEM5, ZNF347, ARHGEF12, GYPE, DEAF1, LIMK2, EN1, PENK, ACHE,
PRL, LHX8, TFIP11, UST, ABCE1, PORCN, RGS16, TADA1, SGCE, CYLD, CARTPT, TRIM37, BAIAP2, OPN4, RGS1, SCN3A, NUCB2, TAC3, TMEM245, NPPA, DLL1, TACSTD2, HTR1B, GCH1, NMUR2,
CALCA, LGALS1, HDLBP
